Organism: Homo sapiens
Source: Enrichr library PhenGenI Association 2021
Set type: genes mapped to variants associated with a trait
Resource: https://www.ncbi.nlm.nih.gov/gap/phegeni

Genes (49):
LINC00540, PPIAP32, MED4, FTH1P7, TSPAN9, ARHGAP32, CYP39A1, DNAJA1P1, CTNNA2, ID4, CTAGE16P, LOC101926898, LINC00184, RPL36P10, LINC00708, CTAGE7P, ITM2B, UQCRFS1P3, ATXN1, LINC01132, AKR1B10P1, MROH9, FHIP1A, NRG1, FAM169A,
COL5A1, MTND4P25, POLR2KP2, PGAM1P4, SUCLA2, KRT8P37, WWOX, MED4-AS1, PRSS48, LRRTM1, RPL17P25, NUDT15, TRABD2B, ABCC9, SRGAP3-AS3, NR3C2, CYP46A4P, MIR7151, TBPL2, CHN2, TENT5A, SUCLA2-AS1, RPL7AP4, RCAN2

Set: Social Responsibility
